Organism: Homo sapiens
Source: miEAA, miRWalk Pathways mature

microRNAs (70):
hsa-miR-450a-5p hsa-miR-331-3p hsa-miR-30c-5p hsa-miR-17-5p hsa-miR-26b-5p hsa-miR-590-3p hsa-miR-378a-5p hsa-miR-103a-3p hsa-miR-324-5p hsa-miR-142-3p hsa-miR-320a-3p hsa-miR-342-3p hsa-let-7e hsa-miR-92a-3p hsa-miR-18a-5p hsa-miR-212-3p hsa-miR-148a-3p hsa-miR-744-5p hsa-miR-149-5p hsa-miR-26a-5p hsa-miR-132-3p hsa-miR-122-5p hsa-miR-196b-5p hsa-miR-7-5p hsa-miR-10a-5p
hsa-miR-196a-5p hsa-miR-326 hsa-miR-181a-5p hsa-miR-19b-3p hsa-miR-193b-3p hsa-miR-15a-5p hsa-miR-185-5p hsa-miR-22-3p hsa-miR-375-3p hsa-miR-98-5p hsa-miR-155-5p hsa-miR-877-3p hsa-miR-222-3p hsa-miR-33a-5p hsa-let-7b-5p hsa-miR-29c-3p hsa-miR-124-3p hsa-miR-148b-3p hsa-miR-34a-5p hsa-miR-130b-3p hsa-miR-1301-3p hsa-miR-335-5p hsa-miR-9-5p hsa-miR-324-3p hsa-miR-615-3p
hsa-miR-338-3p hsa-miR-183-5p hsa-let-7e-5p hsa-miR-378a-3p hsa-miR-93-3p hsa-miR-93-5p hsa-miR-186-5p hsa-miR-107 hsa-miR-215-5p hsa-miR-31-5p hsa-miR-30a-5p hsa-miR-425-5p hsa-miR-1-3p hsa-miR-365a-3p hsa-miR-652-3p hsa-miR-21-5p hsa-miR-192-5p hsa-miR-125b-5p hsa-miR-128-3p hsa-miR-16-5p

microRNA set: hsa04340 Hedgehog signaling pathway
